Transcription factor: HOXA2 (homeobox A2)
Species: Homo sapiens
Database: ChEA3 tissue library, upper GI
Content: genes co-expressed with the factor in samples of this tissue

Co-expressed genes (300):
USP8P1, RP11-326E7.1, NMNAT1P1, RPS3AP30, RP11-93K22.1, SKP1P1, FABP5P10, FABP5P1, OTOG, EID2B, H3C9P, RPL7P59, HSD17B2, SEMA4D, CCL2, RPL23AP83, GPSM3, EPDR1, JPH1, EDNRB, RPL23AP46, STC1, RP11-266I3.1, PLPPR4, OPCML,
AC138517.4, SLC12A8, TUBA8, HSPA8P1, PRKAR2B, RP11-889L3.1, ACAA1, RP1-309K20.6, ELP5, ASIC1, ZNF804A, PRMT8, LIN28B, PWWP3B, CMTM5, RP11-397P13.7, ENPP2, SALL1, INSC, MTUS2, EEIG2, ENO4, STAC2, ZNF385D, LIMCH1,
METTL4, TP53, ST6GALNAC5, TMEM216, ACTR10, RP11-151H2.3, MTF1, CNN3, DIRAS3, RP11-618I10.1, NPM1P33, HTR7P1, TMEM270, LEPROTL1, RP11-467I20.3, FZR1, MTERF2, STRA6, PHF2, RP11-51L5.5, VWC2, SPHAR, RP11-36C20.1, RAB6C, PGM1,
MRFAP1L1, RP11-390K5.1, HRH2, ZNF423, SHLD3, PGRMC2, RBM7, KDM2B, LYPD4, CCDC102B, FLRT1, RIMKLB, LONP2, RTL6, MAGOHB, CRTAM, NUDCD2, FAAP20, TOX, ARNT, LUC7L2, ATOSA, TSG101, SULT1C5P, SDAD1P1,
AC104306.1, TMEM218, H2AJ, AMDHD1, RALYL, TM2D2, POSTN, RBM22, ATP8A2P3, CCDC174, SPRED1, ZNF620, RBMS1, CNTN3, PCDHGA5, VRTN, KIRREL3, TM4SF18, RP11-10F11.4, TAC3, CLPP, AC008264.4, ADAMTS5, NFYB, LSM8,
ARHGAP10, CTD-2535L24.2, RMDN1, FREM1, WDR35, IL10RB, OSER1, CDKL3, SLC35D1, RBM41, AFG1L, RP4-800G7.1, EAPP, IL15, PRR16, AC079767.3, SAP18P2, GNAI1, SYCP1, RP11-475C16.1, ARHGAP12, DAZL, OR13A1, DEFB108B, TRARG1,
PDE1A, CHADL, GPR137B, PLA2G1B, NUPR2, RP1-39G22.4, ZSCAN10, GTF2IRD2P1, ZC3H3, APLF, ATG12, EPHA3, VAMP1, TCF7L1, MTND2P12, ADAMTS7P1, TBCEL, LRRC75B, PLEKHH2, PRF1, DNAJC17, CTC-539A10.7, RNF25, SMAD5, AP2S1,
C1orf216, RP11-672F9.1, H4C12, TIMM21, UIMC1, RPS7P10, RP1-228P16.1, SLC9A9, NIT2, C15orf61, GDAP2, CLCC1, MTCO1P22, EEF1A1P22, ZNF582, NDUFB10, RPS27P29, LYARP1, RPS15AP38, MSL2, EMP3, SELENOS, MCEE, RSPO1, TRIM35,
TXNDC15, GZF1, GABRB2, CACNA1G, NEK3, PELI1, ARMCX1, RPS27A, FAM89B, SNTG1, SSB, ITGAE, SNRPEP2, CLEC14A, CCL27, ASB15, GLYATL1P2, CTNND2, MDK, SAXO1, CCDC68, TRMT112, SIGLEC8, TRPM1, STMND1,
ZMAT4, GNAL, WASHC1, CH17-264B6.3, TRIM55, ZNF563, CACNG6, AC004076.7, IQSEC1, VARS2, VWA7, TREML2, OTUD6A, POGLUT3, PLSCR4, RSPH14, TLDC2, C1orf105, RP11-795F19.5, ECHDC3, RPL5P17, ATXN2, MRPL27, RP11-26H16.4, DYNC1I1,
PGGT1BP1, CTD-2015B23.2, ANKRD26P4, FAM231D, CPNE9, RP4-781L3.1, PROS2P, TNRC6C, AC124312.1, C21orf91, RP3-399J4.4, ADAM2, TGM7, CYP27A1, NPIPB8, DPY19L2P3, RP11-64K12.1, RP11-745O10.4, AC007325.3, AC023491.1, RPL37P6, CTD-2086L14.1, ENY2, BMPR1AP1, FRMPD3,
NLRP6, PNMA8A, HNRNPKP2, RPL37, CMKLR1, RFX4, TAS1R1, PEG10, TAFA1, CENATAC, EIF5AL1, LIPT1, MTHFS, RP4-725G10.3, SLC2A8, BCORL1, RPF1, PCIF1, SC22CB-1E7.1, PPIP5K2, PLEKHA5, PPP1R14D, RPTN, ATP7A, ADPRH
